PMC2219351__F1
Homo sapiens, Harmonizome dataset PFOCR Pathway Figure Associations 2023

Gluten affects epithelial differentiation-associated genes in small intestinal mucosa of coeliac patients (Pathway Figure Optical Character Recognition, )

Study: PMC2219351
Link: https://pfocr.wikipathways.org/figures/PMC2219351__F1.html
Set type: pathway

Genes (7):
- SET (SET nuclear proto-oncogene)
- MTCP1 (mature T cell proliferation 1)
- PTEN (phosphatase and tensin homolog)
- CDH1 (cadherin 1)
- GSK3B (glycogen synthase kinase 3 beta)
- DGKD (diacylglycerol kinase delta)
- EGFR (epidermal growth factor receptor)
